Organism: Mus musculus
Source: GenAge model organisms

Genes (45):
- Rps6kb1 (ribosomal protein S6 kinase B1): manipulation: lifespan increase up to 19%
- Adcy5 (adenylate cyclase 5): manipulation: lifespan increase up to 30%
- Dgat1 (diacylglycerol O-acyltransferase 1): manipulation: lifespan increase up to 23%
- Akt2 (Akt serine/threonine kinase 2): manipulation: lifespan increase up to 9%
- Irs1 (insulin receptor substrate 1): manipulation: lifespan increase up to 18%
- Terf2 (telomeric repeat binding factor 2): manipulation: lifespan decrease
- Gsta4 (glutathione S-transferase, alpha 4): manipulation: lifespan increase up to 13%
- Mif (macrophage migration inhibitory factor (glycosylation-inhibiting factor)): manipulation: lifespan increase up to 16%
- Serpine1 (serine (or cysteine) peptidase inhibitor, clade E, member 1): manipulation: lifespan increase
- Gpx4 (glutathione peroxidase 4): manipulation: lifespan increase up to 7%
- Pappa (pregnancy-associated plasma protein A): manipulation: lifespan increase up to 30%
- Adra1b (adrenergic receptor, alpha 1b): manipulation: lifespan decrease up to 11%
- Mtor (mechanistic target of rapamycin kinase): manipulation: lifespan increase up to 20%
- Igf1r (insulin-like growth factor I receptor): manipulation: lifespan increase up to 40%
- Ikbkb (inhibitor of kappaB kinase beta): manipulation: lifespan increase up to 23%
- Pou1f1 (POU domain, class 1, transcription factor 1): manipulation: lifespan increase up to 40%
- Ghrh (growth hormone releasing hormone): manipulation: lifespan increase up to 46%
- Kcna3 (potassium voltage-gated channel, shaker-related subfamily, member 3): manipulation: lifespan increase up to 22%
- Prop1 (paired like homeodomain factor 1): manipulation: lifespan increase
- Eps8 (EGFR pathway substrate 8): manipulation: lifespan increase up to 37%
- Prkar2b (protein kinase, cAMP dependent regulatory, type II beta): manipulation: lifespan increase up to 14%
- Myc (Myc proto-oncogene, bHLH transcription factor): manipulation: lifespan increase up to 21%
- Gh (growth hormone): manipulation: lifespan decrease
- Irs2 (insulin receptor substrate 2): manipulation: lifespan increase up to 18%
- Agtr1a (angiotensin II receptor, type 1a): manipulation: lifespan increase up to 26%
- Insr (insulin receptor): manipulation: lifespan increase up to 33.29999924%
- Coq7 (demethyl-Q 7): manipulation: lifespan increase up to 30%
- Eef1e1 (eukaryotic translation elongation factor 1 epsilon 1): manipulation: lifespan decrease up to 50%
- Mstn (myostatin): manipulation: lifespan increase up to 15%
- Ctf1 (cardiotrophin 1): manipulation: lifespan increase up to 18%
- Eif5a2 (eukaryotic translation initiation factor 5A2): manipulation: lifespan decrease
- Ghrhr (growth hormone releasing hormone receptor): manipulation: lifespan increase up to 20%
- Ubd (ubiquitin D): manipulation: lifespan increase up to 20%
- Htt (huntingtin): manipulation: lifespan increase up to 18%
- Mtbp (MDM2 binding protein): manipulation: lifespan increase up to 20%
- 2764: manipulation: lifespan decrease up to 6%
- Surf1 (surfeit gene 1): manipulation: lifespan increase up to 20%
- Ghr (growth hormone receptor): manipulation: lifespan increase up to 40%
- Per2 (period circadian clock 2): manipulation: lifespan increase
- Cdkn1a (cyclin dependent kinase inhibitor 1A): manipulation: lifespan increase
- Trpv1 (transient receptor potential cation channel, subfamily V, member 1): manipulation: lifespan increase up to 15.89999962%
- Slc13a1 (solute carrier family 13 (sodium/sulfate symporters), member 1): manipulation: lifespan increase up to 25%
- Akt1 (Akt serine/threonine kinase 1): manipulation: lifespan increase up to 11.5%
- Shc1 (src homology 2 domain-containing transforming protein C1): manipulation: lifespan increase up to 30%
- Trp53bp1 (transformation related protein 53 binding protein 1): manipulation: lifespan increase

Gene list: Anti-Longevity genes
